# transcription coactivator activity (GO:0003713)

Organism: Rattus norvegicus
Source: miEAA, GO Annotations indirect mature

microRNAs (12):
rno-miR-138-5p, rno-miR-140-5p, rno-miR-141-3p, rno-miR-145-5p, rno-miR-187-3p, rno-miR-200a-3p, rno-miR-25-3p, rno-miR-34a-3p, rno-miR-34a-5p, rno-miR-378a-3p, rno-miR-93-5p, rno-miR-9a-5p
